autosomal recessive intellectual developmental disorder 57
Xenopus tropicalis, Alliance of Genome Resources disease annotations

An autosomal recessive intellectual developmental disorder that has material basis in homozygous mutation in the MBOAT7 gene on chromosome 19q13.

Identifier: DOID:0081219
Synonyms: INTELLECTUAL DISABILITY, AUTOSOMAL RECESSIVE 57; Mental Retardation, Autosomal Recessive 57; MRT57
Parent terms: is a autosomal recessive intellectual developmental disorder
Evidence codes: IEA electronic annotation

Associated genes (1):
- mboat7 (membrane bound O-acyltransferase domain containing 7): implicated via orthology, IEA based on MBOAT7 (Hsa)
